# endocytic vesicle (GO:0030139)

Organism: Caenorhabditis elegans
Source: WormEnrichr library GO Cellular Component AutoRIF Predicted zscore
Set type: genes predicted for the term from their co-expression with genes already linked to it

Genes (200):
abts-3, acy-1, acy-2, aex-3, amt-3, arcp-1, arrd-17, B0198.3, bam-2, bug-1, C03H5.6, C26D10.6, C29H12.6, cab-1, cal-4, camt-1, ccb-1, cdka-1, cest-19, cfi-1, cha-1, che-12, che-3, ckk-1, ckr-2,
cla-1, clh-2, clip-1, clp-4, cmk-1, cpna-5, ctbp-1, daf-19, daf-5, dgk-1, dgk-3, dgk-5, DH11.5, dkf-2, dmsr-8, dop-2, dop-5, dyn-1, egl-10, egl-19, egl-2, egl-8, exp-2, F10E7.9, F19C6.3,
F20D6.8, F21D12.3, F25F8.1, F26F12.3, F28C1.3, F28E10.1, F32B5.7, F54E4.3, F54G2.1, fmil-1, frm-3, frm-8, gar-2, gbb-1, gid-2, glb-24, glb-25, glc-3, gpa-7, gpcp-1, grk-1, H01G02.3, H10E21.5, hda-4, hif-1,
ida-1, ilcr-1, inx-1, jip-1, jnk-1, K05F1.6, K09F5.6, kcnl-1, klc-2, kvs-3, lad-2, lgc-39, lgc-56, lin-59, M02E1.1, M03C11.1, madd-4, mapk-15, marc-5, max-1, mfsd-6, mgl-2, mgl-3, mig-39, miz-1,
mpz-1, nca-2, ncx-4, ndrr-2, nep-11, nep-21, nep-26, nhl-3, nhr-1, nhr-138, nhr-4, nhr-40, nhr-6, nlp-8, nlr-1, nrsn-1, nrx-1, nssp-70, olrn-1, pde-1, pde-3, pdfr-1, pef-1, pghm-1, pitp-1,
pkc-1, plc-1, pll-1, plx-2, prhg-1, ptl-1, ptp-1, ptp-3, qui-1, R04E5.8, rab-3, rbf-1, rgs-1, rgs-6, rhgf-1, rimb-1, rpm-1, rpy-1, sad-1, seb-3, sipa-1, slo-1, sma-9, snn-1, snt-3,
sol-1, sul-2, syd-1, T12A7.2, T28D6.4, T28D6.5, tag-180, tax-6, tbc-8, tom-1, tpa-1, trk-1, trp-2, twk-2, tyra-3, ubc-17, unc-1, unc-10, unc-103, unc-104, unc-108, unc-13, unc-14, unc-16, unc-18,
unc-2, unc-36, unc-41, unc-43, unc-53, unc-7, unc-73, unc-77, unc-79, unc-80, unc-9, VM106R.1, W05H12.1, wdfy-3, Y43F8C.3, Y54G2A.26, Y64G10A.7, Y73F8A.5, zag-1, ZC443.3, ZC581.9, zfh-2, zfp-1, ZK265.7, ZK287.1
